Organism: Caenorhabditis elegans
Source: GTRD 18.06
Method: at least one ChIP-seq meta-cluster of the factor in the promoter, -1000 to +100 bp from the transcription start site

Bound genes (33):
- rpl-15 (Large ribosomal subunit protein eL15)
- F56F3.11 (ncRNA)
- F56F3.10 (ncRNA)
- K11H12.8 (Growth hormone-inducible transmembrane protein;Ilv operon leader peptide;uncharacterized protein)
- dnj-9 (J domain-containing protein)
- rpl-18A (Large ribosomal subunit protein eL20)
- F44E5.5 (Heat shock protein 70)
- ZK994.7 (ncRNA)
- Y43F8C.22 (ncRNA)
- ZK994.t2 (tRNA-Lys)
- rps-3A (Small ribosomal subunit protein eS1)
- W03C9.9 (ncRNA)
- cox-5A (Cytochrome c oxidase subunit 5A, mitochondrial)
- rpr-1 (ncRNA)
- C34C12.2 (Fibronectin type-III domain-containing protein)
- eelo-2 (Peptidase M3A/M3B catalytic domain-containing protein)
- ifet-1 (Translational repressor ifet-1)
- wip-1 (WH2 domain-containing protein)
- cyc-2.1 (Cytochrome c 2.1)
- K11H12.12 (ncRNA)
- Y17G9B.5 (Evolutionarily conserved signaling intermediate in Toll pathway, mitochondrial)
- mrps-28 (Mitochondrial Ribosomal Protein, Small)
- gmps-1 (putative GMP synthase)
- ntl-11 (CCR4-NOT transcription complex subunit 11;uncharacterized protein)
- tasp-1 (TASPase homolog)
- F44E5.4 (Heat shock protein 70)
- K11H12.13 (ncRNA)
- larp-1 (La-related protein 1)
- 21ur-13616 (ncRNA)
- cap-2 (F-actin-capping protein subunit beta)
- rpl-35 (Large ribosomal subunit protein uL29)
- fust-1 (RNA-binding protein FUS)
- K01G5.10 (Haloacid dehalogenase-like hydrolase domain-containing protein 3)

Factor: repo-1 (Splicing factor 3A subunit 2)
